Balaenoptera edeni: curated Gene Ontology annotations
Source: UniProt-GOA
Evidence codes: ISS sequence or structural similarity

nitrite reductase activity (molecular function, GO:0098809)
- MB (Myoglobin): enables, ISS

oxygen carrier activity (molecular function, GO:0005344)
- MB: enables, ISS

peroxidase activity (molecular function, GO:0004601)
- MB: enables, ISS

removal of superoxide radicals (biological process, GO:0019430)
- MB: involved in, ISS

mitochondrial inner membrane (cellular component, GO:0005743)
- MT-CYB (Cytochrome b): located in, ISS

sarcoplasm (cellular component, GO:0016528)
- MB: located in, ISS
